Organism: Homo sapiens
Source: miEAA, miRTarBase mature

microRNAs (47):
- hsa-miR-100-5p
- hsa-miR-101-3p
- hsa-miR-105-5p
- hsa-miR-106b-5p
- hsa-miR-10a-5p
- hsa-miR-10b-5p
- hsa-miR-1250-3p
- hsa-miR-136-5p
- hsa-miR-1537-5p
- hsa-miR-15a-5p
- hsa-miR-15b-5p
- hsa-miR-16-5p
- hsa-miR-17-5p
- hsa-miR-18a-5p
- hsa-miR-192-5p
- hsa-miR-195-5p
- hsa-miR-20a-5p
- hsa-miR-20b-5p
- hsa-miR-215-5p
- hsa-miR-3156-3p
- hsa-miR-32-5p
- hsa-miR-339-5p
- hsa-miR-3671
- hsa-miR-375-3p
- hsa-miR-4301
- hsa-miR-4718
- hsa-miR-4742-3p
- hsa-miR-483-3p
- hsa-miR-4999-5p
- hsa-miR-519d-3p
- hsa-miR-532-3p
- hsa-miR-548a-3p
- hsa-miR-548ar-3p
- hsa-miR-548az-3p
- hsa-miR-548e-3p
- hsa-miR-548f-3p
- hsa-miR-5582-3p
- hsa-miR-607
- hsa-miR-616-3p
- hsa-miR-630
- hsa-miR-6732-3p
- hsa-miR-6771-3p
- hsa-miR-7853-5p
- hsa-miR-885-5p
- hsa-miR-92a-3p
- hsa-miR-92b-3p
- hsa-miR-93-5p

microRNA set: PAFAH1B1
